Charcot-Marie-Tooth disease type 4D
Drosophila melanogaster, Alliance of Genome Resources disease annotations

A Charcot-Marie-Tooth disease type 4 that has material basis in homozygous mutation in the N-myc downstream-regulated gene-1 (NDRG1) on chromosome 8q24.

Identifier: DOID:0110186
Synonyms: Charcot-Marie-Tooth disease, demyelinating, autosomal recessive, type 4D; Charcot-Marie-Tooth disease, demyelinating, type 4D; Charcot-Marie-Tooth neuropathy, type 4D; CMT4D; hereditary motor and sensory neuropathy, LOM type; HMSN4D
Parent terms: is a Charcot-Marie-Tooth disease type 4; is a autosomal recessive disease; is a Refsum disease
Evidence codes: IEA electronic annotation

Associated genes (2):
- CG2082 (uncharacterized protein): implicated via orthology, IEA based on NDRG1 (Hsa), Ndrg1 (Mmu)
- MESK2 (Misexpression suppressor of KSR 2): implicated via orthology, IEA based on NDRG1 (Hsa), Ndrg1 (Mmu)
